# negative regulation of interleukin-1 beta production (GO:0032691)

Organism: Homo sapiens
Source: miEAA, GO Annotations indirect mature

microRNAs (326):
hsa-let-7a-5p, hsa-let-7b-5p, hsa-let-7e-5p, hsa-let-7f-5p, hsa-let-7i-5p, hsa-miR-1-3p, hsa-miR-100-5p, hsa-miR-10a-3p, hsa-miR-10a-5p, hsa-miR-10b-5p, hsa-miR-122-5p, hsa-miR-1224-3p, hsa-miR-124-3p, hsa-miR-1256, hsa-miR-125a-3p, hsa-miR-125a-5p, hsa-miR-125b-5p, hsa-miR-1273h-5p, hsa-miR-1277-5p, hsa-miR-128-3p, hsa-miR-1289, hsa-miR-129-5p, hsa-miR-1305, hsa-miR-130a-5p, hsa-miR-130b-3p,
hsa-miR-130b-5p, hsa-miR-133a-3p, hsa-miR-133b, hsa-miR-135a-5p, hsa-miR-135b-5p, hsa-miR-141-5p, hsa-miR-142-5p, hsa-miR-143-5p, hsa-miR-149-3p, hsa-miR-149-5p, hsa-miR-150-5p, hsa-miR-15a-5p, hsa-miR-16-5p, hsa-miR-181d-3p, hsa-miR-1827, hsa-miR-186-3p, hsa-miR-18a-5p, hsa-miR-18b-5p, hsa-miR-190a-3p, hsa-miR-190a-5p, hsa-miR-190b-5p, hsa-miR-1910-3p, hsa-miR-193b-3p, hsa-miR-194-5p, hsa-miR-199a-3p,
hsa-miR-19a-3p, hsa-miR-19a-5p, hsa-miR-19b-3p, hsa-miR-21-5p, hsa-miR-211-3p, hsa-miR-214-5p, hsa-miR-219a-1-3p, hsa-miR-221-5p, hsa-miR-223-3p, hsa-miR-223-5p, hsa-miR-224-3p, hsa-miR-2278, hsa-miR-23a-3p, hsa-miR-23b-3p, hsa-miR-23c, hsa-miR-24-3p, hsa-miR-2467-3p, hsa-miR-25-3p, hsa-miR-2681-3p, hsa-miR-26a-5p, hsa-miR-26b-5p, hsa-miR-27a-3p, hsa-miR-27b-3p, hsa-miR-28-5p, hsa-miR-296-3p,
hsa-miR-297, hsa-miR-298, hsa-miR-299-3p, hsa-miR-29a-3p, hsa-miR-29b-3p, hsa-miR-302a-5p, hsa-miR-3065-5p, hsa-miR-30b-3p, hsa-miR-30c-1-3p, hsa-miR-30c-2-3p, hsa-miR-3122, hsa-miR-3130-3p, hsa-miR-3135b, hsa-miR-3158-5p, hsa-miR-3160-3p, hsa-miR-3165, hsa-miR-3179, hsa-miR-3185, hsa-miR-3190-5p, hsa-miR-3194-5p, hsa-miR-3197, hsa-miR-3198, hsa-miR-32-5p, hsa-miR-3202, hsa-miR-320a-3p,
hsa-miR-331-5p, hsa-miR-335-3p, hsa-miR-335-5p, hsa-miR-339-5p, hsa-miR-340-5p, hsa-miR-34a-5p, hsa-miR-34c-5p, hsa-miR-3612, hsa-miR-3613-3p, hsa-miR-3616-5p, hsa-miR-363-5p, hsa-miR-3652, hsa-miR-3658, hsa-miR-3663-3p, hsa-miR-3665, hsa-miR-3672, hsa-miR-3679-3p, hsa-miR-3688-3p, hsa-miR-3689a-3p, hsa-miR-3689b-3p, hsa-miR-3689c, hsa-miR-3689d, hsa-miR-3692-5p, hsa-miR-374a-5p, hsa-miR-375-3p,
hsa-miR-376c-3p, hsa-miR-377-5p, hsa-miR-378a-5p, hsa-miR-383-3p, hsa-miR-3913-5p, hsa-miR-3922-5p, hsa-miR-3926, hsa-miR-3929, hsa-miR-3934-5p, hsa-miR-3944-5p, hsa-miR-412-3p, hsa-miR-421, hsa-miR-4257, hsa-miR-4273, hsa-miR-4284, hsa-miR-4292, hsa-miR-4294, hsa-miR-4308, hsa-miR-4309, hsa-miR-431-5p, hsa-miR-4421, hsa-miR-4430, hsa-miR-4464, hsa-miR-4466, hsa-miR-4478,
hsa-miR-4487, hsa-miR-4493, hsa-miR-450a-1-3p, hsa-miR-4533, hsa-miR-455-3p, hsa-miR-4635, hsa-miR-4649-3p, hsa-miR-4659a-3p, hsa-miR-4659b-3p, hsa-miR-4662a-3p, hsa-miR-4666a-5p, hsa-miR-4667-3p, hsa-miR-4668-5p, hsa-miR-4670-3p, hsa-miR-4676-5p, hsa-miR-4678, hsa-miR-4684-5p, hsa-miR-4695-5p, hsa-miR-4698, hsa-miR-4709-3p, hsa-miR-4711-3p, hsa-miR-4724-5p, hsa-miR-4725-5p, hsa-miR-4728-5p, hsa-miR-4729,
hsa-miR-4731-5p, hsa-miR-4740-3p, hsa-miR-4747-5p, hsa-miR-4748, hsa-miR-4753-3p, hsa-miR-4753-5p, hsa-miR-4777-5p, hsa-miR-4786-5p, hsa-miR-4793-5p, hsa-miR-4797-5p, hsa-miR-483-3p, hsa-miR-484, hsa-miR-485-5p, hsa-miR-488-3p, hsa-miR-490-5p, hsa-miR-491-5p, hsa-miR-500a-3p, hsa-miR-500a-5p, hsa-miR-500b-3p, hsa-miR-501-5p, hsa-miR-5011-5p, hsa-miR-504-3p, hsa-miR-505-3p, hsa-miR-5087, hsa-miR-5089-5p,
hsa-miR-5093, hsa-miR-510-3p, hsa-miR-513a-3p, hsa-miR-518d-5p, hsa-miR-518e-5p, hsa-miR-518f-5p, hsa-miR-5196-5p, hsa-miR-519a-5p, hsa-miR-519b-5p, hsa-miR-519c-5p, hsa-miR-520c-5p, hsa-miR-520g-5p, hsa-miR-522-3p, hsa-miR-522-5p, hsa-miR-523-5p, hsa-miR-526a-5p, hsa-miR-539-5p, hsa-miR-548ae-3p, hsa-miR-548ah-3p, hsa-miR-548aj-3p, hsa-miR-548am-3p, hsa-miR-548aq-3p, hsa-miR-548av-3p, hsa-miR-548c-3p, hsa-miR-548j-3p,
hsa-miR-548s, hsa-miR-548x-3p, hsa-miR-555, hsa-miR-558, hsa-miR-5582-3p, hsa-miR-5589-5p, hsa-miR-5590-3p, hsa-miR-561-3p, hsa-miR-567, hsa-miR-5692a, hsa-miR-5698, hsa-miR-5699-3p, hsa-miR-5700, hsa-miR-573, hsa-miR-574-5p, hsa-miR-575, hsa-miR-576-5p, hsa-miR-580-5p, hsa-miR-586, hsa-miR-593-3p, hsa-miR-603, hsa-miR-605-5p, hsa-miR-6079, hsa-miR-6086, hsa-miR-6134,
hsa-miR-615-3p, hsa-miR-619-5p, hsa-miR-627-3p, hsa-miR-629-5p, hsa-miR-640, hsa-miR-6499-3p, hsa-miR-650, hsa-miR-6506-5p, hsa-miR-6507-5p, hsa-miR-6511a-5p, hsa-miR-6513-5p, hsa-miR-6514-3p, hsa-miR-6516-5p, hsa-miR-657, hsa-miR-661, hsa-miR-665, hsa-miR-6722-5p, hsa-miR-6732-3p, hsa-miR-6739-3p, hsa-miR-6745, hsa-miR-675-5p, hsa-miR-6754-3p, hsa-miR-6765-3p, hsa-miR-6765-5p, hsa-miR-6771-3p,
hsa-miR-6778-3p, hsa-miR-6779-5p, hsa-miR-6780a-5p, hsa-miR-6785-5p, hsa-miR-6788-5p, hsa-miR-6790-3p, hsa-miR-6791-5p, hsa-miR-6795-3p, hsa-miR-6799-5p, hsa-miR-6804-3p, hsa-miR-6811-3p, hsa-miR-6818-3p, hsa-miR-6821-3p, hsa-miR-6826-3p, hsa-miR-6837-3p, hsa-miR-6840-3p, hsa-miR-6847-3p, hsa-miR-6851-5p, hsa-miR-6858-3p, hsa-miR-6861-5p, hsa-miR-6864-3p, hsa-miR-6867-5p, hsa-miR-6869-5p, hsa-miR-6875-3p, hsa-miR-6880-5p,
hsa-miR-6883-5p, hsa-miR-6884-5p, hsa-miR-6887-3p, hsa-miR-6895-3p, hsa-miR-7-1-3p, hsa-miR-7-2-3p, hsa-miR-7-5p, hsa-miR-7106-5p, hsa-miR-7152-3p, hsa-miR-7156-5p, hsa-miR-7159-5p, hsa-miR-7160-5p, hsa-miR-764, hsa-miR-769-5p, hsa-miR-7847-3p, hsa-miR-7977, hsa-miR-8068, hsa-miR-8073, hsa-miR-877-5p, hsa-miR-887-5p, hsa-miR-889-3p, hsa-miR-9-5p, hsa-miR-924, hsa-miR-92a-3p, hsa-miR-92b-3p,
hsa-miR-98-5p
